Organism: Macaca mulatta
Source: Gene Ontology annotations
Aspect: biological process
Evidence codes: IBA biological aspect of ancestor; IEA electronic annotation

Genes annotated directly (8):
- PIKFYVE (phosphoinositide kinase, FYVE-type zinc finger containing): involved in, IEA; IBA
- RAB20 (RAB20, member RAS oncogene family): involved in, IEA
- RAB7B (RAB7B, member RAS oncogene family): involved in, IBA
- CLN3 (CLN3 lysosomal/endosomal transmembrane protein, battenin): involved in, IEA
- TMEM175 (transmembrane protein 175): involved in, IEA
- RAB7A (RAB7A, member RAS oncogene family): involved in, IEA; IBA
- RAB39A (RAB39A, member RAS oncogene family): involved in, IBA; IEA
- RAB34 (RAB34, member RAS oncogene family): involved in, IBA; IEA

GO term: phagosome-lysosome fusion
The creation of a phagolysosome from a phagosome and a lysosome.
Identifier: GO:0090385
Parent terms: is a vesicle fusion; part of phagolysosome assembly
